ZNF75A (zinc finger protein 75A)
Homo sapiens, ChEA3 tissue library, cervix

Content: genes co-expressed with the factor in samples of this tissue

Co-expressed genes (300):
SLITRK1, PCNX2, FAM178B, RP11-345J4.3, ADCY9, HINT3, SLC23A3, SLC4A1, ZNF578, GBP1P1, SYCP3, HES7, GDPGP1, SCUBE1, PPM1N, RNASEH2B, FAM110D, EFR3B, EMX2, AC006509.7, FCGR2A, RP11-628J14.1, TRIM72, TMC5, CTC1,
FAM76A, ZNF652, ALG14, SIAE, PCSK2, LMO3, SULT1A1, AC074141.3, GNPTAB, CD180, LRRC37A, HMGN1P14, PCDHB1, CACNA1A, RP1-34L19.1, KXD1, CNR2, TTC39C, AMER3, CNDP1, RP11-325O24.5, IL1RAPL1, RAB2B, RIPPLY3, BAG4,
UBTFL11, BROX, CDKL1, FOXB1, ZNF492, CCNDBP1, ZNF610, MDGA2, ZNF66, ZSWIM1, ELAVL3, ZNF320, FGF18, MON1B, SRGAP2B, GPATCH2, C19orf48P, LRRC19, AL354828.1, PPIAL4G, GPR35, HNF1B, RPSAP46, SLC25A48, OPRK1,
MIXL1, MTHFD2P1, ADD2, KCNH6, RP5-994D16.11, MIR1915HG, DCLRE1C, CELF5, MIR9-1HG, SLC25A42, FGF8, EMCN, LGI1, PPARA, USF1, CACNA1E, PAFAH2, SLC60A2P1, SERAC1, C9orf78, ADAMTS18, U2AF1L4, SFI1, DPP6, RPL21P122,
PGBD4, RAB12, SPATA4, KB-1980E6.2, RND2, PSG2, AC083899.1, GPLD1, FAM234B, PAX5, RP11-93O17.2, RPS2P45, POU2F3, GRIA4, KLLN, CTD-2062F14.2, FTH1P2, LRRC4C, ZBTB20, ZNF333, HP, FMR1, AFMID, AC008686.1, NOVA1,
RPS3AP46, AC091493.1, LIPC, MIA2, C10orf67, EIF4BP7, CCNC, SLC15A1, PARD6B, TNFRSF13C, FBXL17, TBR1, PPIL6, ZNF285, ZNF483, ZC2HC1C, LLNLF-187D8.1, ABC7-42418200C9.1, ZDHHC15, MYO3B, ERBB3, LYPD4, KCNMB4, ZNF284, ARIH1,
PDE11A, SLC48A1, AC004386.4, ZNF546, ENPP1, ROR1, HMGB1P39, DOK2, MMACHC, ADRB1, PRCP, RP11-503N18.5, MS4A10, TCEANC, FAM161A, TPSB2, ARHGAP44, GCM1, SLC26A4, ASGR1, LMOD3, CELF4, TCEANC2, AGBL2, HNRNPA1L3,
NIFKP4, WNK4, KIF19, RHD, C17orf67, KLHL33, PLCE1, FAM117A, METTL16, ATP8A2, MAST3, RND1, HOOK2, CNKSR2, ZNF286B, CD3G, SHROOM1, SYT14, SFTPB, ICA1L, RP11-154D6.2, CHRNB4, BTBD7P1, MPP4, CPEB1,
RHOXF2B, PIGX, MSX1, DAW1, ZSCAN2, STAG2, ADH6, HNRNPA1P54, DR1, FAM124A, GPM6B, HNRNPA1P40, GFAP, FUT2, DPPA4, MIGA1, ZNF268, CFAP157, RP11-451G4.2, ANKS4B, AARS1P1, ABC12-47043100G14.2, ABC9-43961700F1.1, ABCB10P1, ABHD17AP8,
AC002127.2, AC004386.3, AC004866.1, AC005042.1, AC005176.3, AC005357.1, AC005626.3, AC006070.12, AC006133.3, AC006133.7, AC006328.1, AC006335.10, AC006335.6, AC006366.3, AC006390.4, AC006445.1, AC006499.9, AC006987.5, AC006989.2, AC007115.3, AC007274.2, AC007274.5, AC007322.1, AC007322.3, AC007322.5,
AC007322.7, AC007742.3, AC007967.3, AC007967.4, AC008173.1, AC008622.1, AC008641.1, AC008746.10, AC008984.5, AC009121.1, AC009161.1, AC009237.13, LINC03052, AC009237.4, AC009237.5, AC009237.6, AC009491.1, AC009491.2, AC009494.3, AC009892.2, AC009892.5, AC009892.9, AC009947.2, AC009965.1, AC010086.5,
AC010141.1, AC010141.4, AC010141.6, AC010141.8, AC010153.3, AC010518.2, AC010518.3, AC010655.1, AC010731.6, AC011233.2, AC011380.1, AC011998.2, AC012005.2, AC012075.1, AC012363.1, AC013269.5, AC013442.1, AC016694.2, AC016734.1, AC016907.2, AC016991.1, AC017019.1, AC018880.2, AC018892.8, AC018902.1
